GO term: xenobiotic metabolic process
Species: Candida tropicalis MYA-3404
Database: Gene Ontology annotations
Description: The chemical reactions and pathways involving a xenobiotic compound, a compound foreign to the organism exposed to it. It may be synthesized by another organism (like ampicilin) or it can be a synthetic chemical.
Identifier: GO:0006805
Synonyms: xenobiotic metabolism
Parent terms: is a metabolic process; part of cellular response to xenobiotic stimulus
Aspect: biological process
Evidence codes: IEA electronic annotation

Genes annotated directly (1):
- FUR1 (uracil phosphoribosyltransferase): acts upstream of or within, IEA
